MUTZ5
Homo sapiens, Harmonizome dataset CCLE Cell Line Gene Expression Profiles

cell line derived from haematopoietic_and_lymphoid_tissue (Cancer Cell Line Encyclopedia)

Set type: cell line
Association: gene-cell line associations by differential expression of gene across cell lines
Measurement: gene expression by microarray

High expression (566):
KCNA5 ZPBP RASD1 PTGDR ARMH1 SCN4A ALKAL2 CARINH HLA-DOA MED9 CHST15 TIAM2 ARRDC2 NGLY1 INSR MSH6 CIAO3 DIP2C BCL11A KIRREL2 BANK1 STK32B CBFA2T3 MACROH2A1 FHIT
DENND3 KCNN1 SH2D3C ERG BEND5 ELFN1 AGPS WBP1L HLA-DRA IER2 CPNE2 IL18BP PPP1R18 KCNK12 SRSF7 CALHM6 TOP2B DIPK1C CCDC12 MIB1 GBP4 SLC2A5 LOC100506374 ARL11 LRFN2
LINC00324 SDK2 PRKCB DYDC1 ICAM2 IGLV5-45 NUB1 LIMD1 CDK9 GCSAM GAB1 PAG1 ASB12 RHOA ZNF70 LOC284950 SLC35E3 GABRG3 LAPTM5 SOCS2 SH2D4B LRRC3B CLIC5 PFKL PIP5K1B
ZNF160 TM9SF3 LHPP HLA-DPB1 GNG7 HPS4 ICOSLG SETDB2 MED13L MEF2C PTPN18 CMTM2 LOC727944 PTEN AUTS2 DNTT GLE1 WASF2 C3orf62 FRG2C CCL17 WDR86 SYNGR1 EBF1 GIMAP4
RAG1 NRN1 TRPC5 ELFN2 AK7 PHLPP1 DEPDC5 NEURL1B PIK3CD LCN10 BACH2 CACNB2 PPP3CC PNLIPRP2 SERHL2 EXD3 ZNF554 FBXW4P1 KCTD18 PECAM1 RCSD1 NBEAL2 CTBP1-DT PPP2R3B PTK2B
S1PR4 NFIL3 ZC3H12D LTB DCK SLC39A12 PARP16 LRP5L GIMAP2 SYNE3 NME8 TIFAB NEMP2 TFIP11 PLVAP SRSF5 HSH2D DAGLB SETD2 C1orf54 CCNG2 ZNF608 PRKCE ADPRM PLA2G1B
ZNF136 WDR49 ZNF837 NASP CACNA1C ZC4H2 ZBED4 DNAJC14 SSBP2 RCBTB1 TMEM217 SLC25A30 ZNF555 POLH LRRC8C TRANK1 UHRF2 MME TEC PRR29 TBX21 APAF1 PLCXD1 TTC7A RBM12
SBF1 ADARB2-AS1 ZNF709 SPTA1 FCHSD2 NRM ZNF417 ZNF586 ELK3 CPSF6 MCM6 ZCCHC7 MYO18B TSC22D4 ZKSCAN4 SUN2 ZNF263 TSPAN14 FAM193A UBA7 ENO1-AS1 CHD3 KRT9 IFNG SLC51A
LAT2 EGR1 EDEM1 TP53INP1 CEP68 RAB8A HECW1-IT1 DPYSL2 SEPTIN9 BLNK ABHD3 GINS3 PATZ1 LOC441179 TLE4 CREBBP CYBC1 SYCE2 FAM53B NCKAP5 CYP26A1 ZNF548 GRK2 SERPINI2 TEP1
INPP5D NLGN4X BMP2K CLIP2 SRRD ZNF22-AS1 TBC1D5 ZNF766 ZNF22 VAMP5 SGSM3 HLA-F-AS1 LRRC4 ZNF200 ANXA2R ZNF701 CELF2 RPL22 ZNF564 FAM107B RTF1 ZNF416 TSPOAP1 RUNDC1 ZMIZ1
NLRP12 ZNF667 ZNF423 DRICH1 PAN3-AS1 RAD51 CD79B PPM1F HVCN1 MT1X HLA-DQA1 MS4A1 KLLN TAPT1 GPR18 ZNF814 SPIN1 PAK1 PUM2 STK38 CNOT8 SRSF3 CD53 CISH SATB1
FNBP1 KDM2B CEACAM21 WEE1 ARID1A SNX2 XPNPEP2 DCANP1 ZNF442 IRF2 ANKMY1 LINC00528 VPREB1 SUSD3 H1-3 MTF2 ZC3H4 GJB2 RAG2 BRD1 TBXA2R ZZEF1 DYRK3 ZNF654 KASH5
NR2C2 PTP4A3 RTN4R BCR B3GNT2 ZNF549 IGLL1 SIAH1 PGBDF TCF12 SPINK2 LAIR1 NOP53 LOC100507462 CHST11 IRF1 LOC100131655 ZNF184 MMAA RIPOR2 FLT3 HCP5 DCTN4 TMEM102 REPS1
SCAF8 SP2 TCL1A TNF HTR1F EPC1 SEC63 CAPSL SHANK3 TMPO KDM3A PLD6 FLJ38379 MIR600HG SMARCA4 PIK3C2B NIBAN3 ZNF671 JCHAIN HAUS4 VPREB3 IRGM ZNF134 DYRK2 TBC1D22B
LDLRAD4 UBE2N HLA-DPA1 HMHB1 HEMK1 HCG22 MDM2 RPL11 PRKD2 PSMB10 APOL4 FPGS EIF2AK3 DUT PARP11 CBX5 DPEP1 GH1 TRIM66 FOXO1 HASPIN SNHG29 LOC100130458 HLA-DMA YPEL1
CDT1 TCF3 CHMP4B ZNF154 DGLUCY ZNF691 CD22 GAB2 NFYA UROC1 FANCF LOC643733 MAST3 KDM4C FAM111A TMEM268 CRAMP1 MCM5 CFAP184 NOD1 ZXDA DYDC2 SYNCRIP ABHD17B CLEC2D
BORCS7 AMBRA1 RIMKLB RBMXL1 PSMA5 LOC646214 HLA-DMB HNRNPA0 ZNF852 NARF FLI1 CD27 CCNB1IP1 GP5 LPAR6 TET3 MAP1S ZHX2 ARHGAP25 MTMR14 KIR3DL2 KMT2E RASGRP2 DIAPH1 CSGALNACT1
ITPR1 RBM15B CERK ACSS1 DTNBP1 TRDMT1 KBTBD4 PTPRE EVL GIMAP7 AKNA SLC66A2 FAM110A C19orf81 FOXP1 STX17 ZNF445 SET TBC1D1 NFATC3 ZBTB24 GCM2 PAOX SAP30L ZNF230
IFITM2 CTDSPL2 ERICH1 NIPA2 ZNF831 CTCF OR8B2 DDX54 WWC3 PPP1R37 CXCR2 HCFC1 MARF1 LOC100128751 PHF2 CUL3 ACY3 SIN3A KCNS3 ZNF624 TREX2 VMA22 CHAF1A CLK3 CD69
ECEL1 ZNF296 CD34 SMAD2 STMN1 VGLL4 PAN3 ZNF419 LOC731424 STK10 CHCHD7 MPO ZNF646 PGGHG FYB1 EIF3L MSL2 TASL ABCA9 DYRK1A TMEM18 ALDH5A1 MSI2 GPR174 MS4A7
NKAPD1 WDR37 PPP6R2 ADNP TICRR SLC22A16 LOC153684 PIK3CG PHF12 VAV1 TRAF3IP2 SNHG32 LOC100507516 ARHGEF18 GNL1 MROH8 QRICH1 ASPRV1 TFEB SH3TC1 CCND3 N4BP2L1 TNRC6B NCF4 H1-5
DOCK8 CREB1 CNTN2 MCM2 ARID1B ZNF217 STARD9 PDK1 HNRNPF ANKRD16 TMIE LOC728175 LOC100506459 DUSP2 BCL2 ZBTB5 RFX7 C7 IRAG2 CHI3L2 ITGA6 RNF38 OSTM1-AS1 PDCL HLA-DQB1
CENPU MILR1 EIPR1 RAD9B ZNF439 KDM4B PER2 KDM1B ZNF140 CD72 LRRC70 PPP3CB GJB6 PSME1 SLC24A1 KIF16B

Low expression (265):
TFDP1, KRTAP4-4, NBEAL1, ETV6, CSNK1G3, ABHD11, ARL6, UQCC2, EHD4, VPS37C, SPA17, FKBP14, DOCK3, COX8A, FUNDC1, ANKRD9, PIP4K2C, NLRP4, BCAR1, CTSC, MKKS, KRTAP4-7, COMMD5, MTX2, SNHG11,
GGH, HEATR5A, HNRNPLL, DEF8, RYK, KCNT2, TMEM258, SLC19A2, PECR, SYPL2, PCP4L1, DAD1, OTUB1, ENTPD7, TRIM63, SCD, SCAMP4, PRDX5, VANGL1, ANTKMT, MORN4, STXBP5, GPT2, PDLIM5, ZBTB38,
C8orf82, ALKBH2, LINC00467, TECRL, PCDHB15, TMEM223, CYSTM1, STX1A, TMEM138, XPR1, C20orf204, LRP6, RTL5, BTG3, ATP1B1, DPY30, MSI1, ACSS3, PAWR, ASNS, EMC2, LOC100129361, KDM6A, TEAD1, TUBG2,
SLC30A9, NHERF1, ENKUR, GYG1, MRPL33, SGK2, IRF2BPL, MAGEF1, GPR162, GARIN1B, EXT1, ANXA5, AQP9, AP3D1, GNPDA1, HSPA4L, CDC42BPA, SNX24, DHCR24, BAG3, LMOD2, RMND5B, TRPM5, CD55, MGAT4B,
CAPRIN2, C17orf58, TNFRSF12A, GALNT11, TUBB3, PCBD1, RXYLT1, BOLL, POR, GRIN2D, ARHGAP21, PRAP1, DTD1, DNAJC1, NR2F6, MRPL58, PRL, PPP1R26, STIM1, NDFIP2, UBLCP1, OOSP2, SLX4IP, FBXO25, HLCS,
ITPRID2, ARHGEF12, ZFPM1, C11orf24, DAGLA, TBC1D12, CDC42BPB, ITGAV, TPBG, WDR35, ARFIP1, ASPH, RAB23, ZSCAN23, FKBP2, OAZ3, CAMK2D, DLX3, DHX32, ARHGEF11, S100A10, GANAB, TTC38, SRA1, CRTAM,
LMNA, VN1R2, TMCO1, TAMALIN, PIK3C2A, ANXA2P2, FZD6, UGGT2, CRYBG3, EPN2, TPRG1, TMED3, ZBTB7B, CDK16, PEX11A, DCLRE1A, CLDN20, CNIH4, CTTN, TMTC3, ANXA2, DUSP16, DOCK1, NTSR2, CCL27,
ACVR2A, MTMR9LP, PIR, TMEM216, NDUFB9, ATP6V0A1, PSMB5, FAM167B, TUB, PPID, MPZL1, DHRS7, TUBB2A, APCDD1L, IFI27L2, RGMB, PRXL2C, PYY2, GPHN, UQCRQ, PRDX2, CD40LG, DST, TKTL1, OTUB2,
TMEM150A, NDFIP1, KLHL17, TUFT1, GLRX2, VWA8, DAB2IP, CFAP54, ST7, IER5L, RARS1, SNX9, NACC2, CHPF, RHPN2, SPNS1, PSAPL1, ADAM9, MSRB1, SLC45A4, NMRK1, DUSP23, SLC26A8, PEA15, KCNV1,
MIP, CCDC184, LINC00520, SAGE1, ANXA13, HNF4G, B9D1, TM4SF20, BORCS5, SLC39A1, HOXB9, AADAT, PLEC, FZD4, ECT2, TLE6, NELL2, PON2, SH3BP5, CASP16P, S100A11, TRMT112, IGSF1, TTC39A, TBX10,
COMP, BIVM, SMAD1, PSMD12, SLC22A12, KIF3B, RHOBTB3, MRPS15, HEMK2, POU3F4, YIPF4, SMYD2, YIPF6, RXFP2, LINC00305
